Set: nonpathogenic
Species: Homo sapiens
Database: Harmonizome dataset GeneRIF Biological Term Annotations
Set type: biological term
Association: gene-biological term associations from literature-supported statements describing functions of genes
Measurement: association by literature curation

Genes (24):
- ANXA5 (annexin A5)
- APOB (apolipoprotein B)
- AR (androgen receptor)
- ARX (aristaless related homeobox)
- AXIN2 (axin 2)
- CLCN2 (chloride voltage-gated channel 2)
- ELOVL4 (ELOVL fatty acid elongase 4)
- LDLR (low density lipoprotein receptor)
- MECP2 (methyl-CpG binding protein 2)
- MLH1 (mutL homolog 1)
- PAX6 (paired box 6)
- PF4 (platelet factor 4)
- PQBP1 (polyglutamine binding protein 1)
- SAA1 (serum amyloid A1)
- SAA2 (serum amyloid A2)
- SCN5A (sodium voltage-gated channel alpha subunit 5)
- SLC26A4 (solute carrier family 26 member 4)
- SOCS3 (suppressor of cytokine signaling 3)
- SOX17 (SRY-box transcription factor 17)
- SYCP3 (synaptonemal complex protein 3)
- TLR7 (toll like receptor 7)
- TLR9 (toll like receptor 9)
- TRPV4 (transient receptor potential cation channel subfamily V member 4)
- TTR (transthyretin)
